nucleotide metabolic process
Gallus gallus, Gene Ontology annotations

The chemical reactions and pathways involving a nucleotide, a nucleoside that is esterified with (ortho)phosphate or an oligophosphate at any hydroxyl group on the glycose moiety; may be mono-, di- or triphosphate; this definition includes cyclic nucleotides (nucleoside cyclic phosphates).

Identifier: GO:0009117
Synonyms: nucleotide metabolism
Parent terms: is a nucleoside phosphate metabolic process
Child terms with annotated genes: purine nucleotide metabolic process (193); pyrimidine nucleotide metabolic process (44); nucleotide biosynthetic process (134); nucleotide catabolic process (55); cyclic nucleotide metabolic process (25); ribonucleotide metabolic process (158); 2'-deoxyribonucleotide metabolic process (30); diadenosine polyphosphate metabolic process (3); nicotinamide nucleotide metabolic process (70); flavin adenine dinucleotide metabolic process (1)
Aspect: biological process
Evidence codes: IEA electronic annotation

Genes annotated directly: involved in, IEA (5):
GMPR2, NT5C1A, NME6, NT5C1B, LOC770392

Further genes annotated to more specific terms (233):
DUT, APRTL, ATP5I, DGUOK, ADA, CTPS2, DHODH, GUCY1A3, NMNAT2, AK4, IDH2, RHOQ, MT-ATP8, ATP5B, HINTLA10, FAM210B, NUDT15, GCK, RPEL1, SARM1, ATP5O, QPRT, EPHA2, NAMPTP1, NME7,
HINT1, NT5E, GARTL, ATP5PB, ENPP3, ALDOA, KHK, ENO3, AK9, SHMT1, PFKL, AK3, A0A8V1AAU9, ABCC6, A0A8V1ACL2, NPPC, MTHFD1, MDH1B, PAPSS2, PKLR, STOML2, ENO2, H6PD, NME5, ATP5G2,
ATIC, ADCY8, LOC431640, ALDOB, CDADC1, AK2, A0A8V0XCV0, NMNAT1, GUCY1B3, TYMS, NPR2, PFKP, APRT, HK1, NUDT2, TK1, HSPA8, ENTPD6, KMO, HAAO, NAXD, TK2, LOC418114, PNP, KYNU,
ADK, PARG, SAMHD1, HKDC1, NPPA, AMPD1, PRPSAP1, UPB1, ATP5G3, ENTPD4, A0A8V0Y3Y6, A0A8V0Z941, GUCY2C, NADK, ADCY2, PRPS1L1, ENO1, NADSYN1, ADPGK, ADCY7, CMPK1, ADSS1, NAPRT, ATP1B1, ATP5F1AW,
DCTD, ALDH1L2, IDH1, ATP5G1, SLC25A22, SHPK, CLPX, A0A8V0XQY2, ADCY3, TKT, IMPDH2, ENTPD5, PFKFB2, ASPDH, ENPP1, GOT1, HK3, LOC776992, CMPK2, PAICS, NME1, LRRK2, NMNAT3, CTNS, ENO4,
GPD1L, HK2, NNT, RAN, UCKL1, MT-ATP6, GART, XDH, DCK2, ADCY1, GUCY1A2, GPI, UCK1, ATP5H, COX11, CAD, ATP5D, PAPSS1, DPYD, PRPS2, SLC4A7, PGAM1, UPP1, TALDO1, NT5DC4,
ALDOC, DTYMK, NUDT5, SLC25A13, ME1, GNAI3, ENTPD7, UCK2, AK1, MFN1, PRPSAP2, NADK2, OPA1, NUDT12, ATP6V1A, RBKS, AMPD3, NT5C2, RRM2, GOT2, UPP2, NOCT, RFK, NME8, ADCY9,
NME3, AFMID, ITPA, EFL1, BPGM, ATP5F1AZ, DCK, RAB23, SLC25A12, ATP5L, PGK2, PDE9A, GPD2, PARP1, GUCY2D, ADSL, RPIA, RRM1, UMPS, IDO2, FLAD1, MYH7, MDH2, PGD, RFKL,
ADCY6, ATP5J, NMRK2, TPI1, CDA, NT5C3A, ADSS2, PPAT, NME2, MTNAP1, HPRT1, CKB, APOA1BP, GMPS, ATP5E, GUCY1B4, PGLS, PFKM, ATP5C1, ADCY5, LOC107055115, CNP, RRM2B, NT5M, AMPD2,
CHST4, NUDT4, LOC769866, GAPDH, ATP5J2, ATP6V1B2, CTPS1, LOC776719
